hsa-miR-216a-3p
Homo sapiens, DIANA-TarBase v9

Targets supported by HITS-CLIP (105):
ABCC5, AC132217.2, ACTR2, AFDN, ALPK3, ANKHD1, ANKHD1-EIF4EBP3, ANKRD26, ANXA5, AP3D1, ARHGAP31, ARIH2, ATRNL1, BACE1, BAG6, BBIP1, BECN1, BLOC1S5-TXNDC5, BTBD10, BTG2, CANX, CAPN1, CASC3, CD24, CELF3,
CEP104, CMIP, CNOT6, COL3A1, CTDSP2, DNAJA1, DNM3, DYNC1H1, DYSF, ELL2, EML4, ENO1, FAM171A1, FBXO34, FN1, FNDC3A, FOXA2, GAREM1, GARRE1, GLUD1, HDLBP, HERC1, HMBS, HNRNPA1, HTR1F,
HUWE1, IGF2, INS-IGF2, IQGAP1, IRF2BP2, KCTD2, KIAA0319L, KMT2A, LAMB1, LLGL2, MBOAT7, MCM7, MDN1, MEDAG, MELTF, MTPN, MYH14, MYO18A, NFASC, NSUN7, NUP88, P4HTM, PAIP2, PDXDC1, PGK1,
PGM1, PI4KB, PKD1, PLEKHA8, PLXNA3, PNLIPRP1, PRRC2C, PTEN, PTPN12, RBBP6, REG1A, RHOJ, ROCK2, RPL13A, SGPP2, SH3BP2, SHKBP1, SPINT1, SPTBN1, SREBF1, SSR2, STEAP4, TGFBR2, TM4SF1, TMEM41B,
TTC28, TXNDC5, UBE2W, USP7, ZNHIT1
